# Autosomal dominant hyperinsulinism due to Kir6.2 deficiency

Organism: Homo sapiens
Source: Orphanet rare diseases and associated genes

A form of diazoxide-sensitive diffuse hyperinsulinism (DHI) characterized by hypoglycemic episodes that are usually mild, escaping detection during infancy, and usually a good clinical response to diazoxide, (but some are diazoxide resistant). Autosomal dominant hyperinsulinism due to Kir6.2 deficiency usually has a milder phenotype when compared to that resulting from recessive K+ (K-ATP) channel mutations (Recessive forms of diazoxide-resistant hyperinsulinism).

Associated genes (1):
- KCNJ11 (potassium inwardly rectifying channel subfamily J member 11): disease-causing germline mutation(s), PMID:18596924 PMID:25733449

Identifier: ORPHA:276580
Parent terms: is a Diazoxide-sensitive diffuse hyperinsulinism
